Organism: Homo sapiens
Source: miEAA, NPInter precursor

microRNAs (18):
- hsa-mir-148b
- hsa-mir-6807
- hsa-mir-411
- hsa-mir-448
- hsa-mir-99b
- hsa-mir-98
- hsa-mir-181c
- hsa-mir-30c-1
- hsa-mir-181d
- hsa-mir-421
- hsa-mir-32
- hsa-mir-6766
- hsa-mir-148a
- hsa-mir-320a
- hsa-mir-107
- hsa-mir-99a
- hsa-mir-196a-2
- hsa-mir-122

microRNA set: MBNL1
